Cell type: Early renal vesicle, Kidney
Species: Homo sapiens
Database: singleCellBase
Papers: Kidney micro-organoids in suspension culture as a scalable source of Human pluripotent stem cell-derived kidney cells
Tissue: Kidney

Markers, PMID 30846463 (4):
PAX8 LHX1 JAG1 PAX2
